# JUP

Organism: Homo sapiens
Source: miEAA, miRTarBase mature

microRNAs (7):
- hsa-miR-1-3p
- hsa-miR-30a-5p
- hsa-miR-155-5p
- hsa-miR-30c-5p
- hsa-miR-335-5p
- hsa-miR-615-3p
- hsa-miR-124-3p
